# Feingold syndrome

Organism: Mus musculus
Source: Alliance of Genome Resources disease annotations
Evidence codes: IEA electronic annotation; TAS traceable author statement

A syndrome characterized by variable combinations of microcephaly, limb malformations, esophageal and duodenal atresias, and learning disability/mental retardation.

Associated genes (3):
- Mycn (Mycn proto-oncogene, bHLH transcription factor): implicated via orthology, IEA based on MYCN (Hsa)
- Mycs (myc-like oncogene, s-myc protein): implicated via orthology, IEA based on MYCN (Hsa)
- Mirc1: implicated, TAS (Mirc1<tm1.2Tyj>) PMID:21892160

Identifier: DOID:0060464
Synonyms: Brunner Winter syndrome; digital anomalies with short palpebral fissures and atresia of esophagus or duodenum; FGLDS; microcephaly and digital abnormalities with normal intelligence; microcephaly-digital anomalies-normal intelligence syndrome; Microcephaly, Mental Retardation, and Tracheoesophageal Fistula Syndrome
Parent terms: is a autosomal dominant disease; is a intellectual disability; is a microcephaly; is a syndrome; is a Congenital Limb Deformities; is a Tracheoesophageal Fistula
